Haddad syndrome
Homo sapiens, GenCC gene-disease validity submissions

Identifier: MONDO:0020493

Genes (3):
- RET (ret proto-oncogene): supportive (autosomal dominant, Orphanet) PMID:9565426
- ASCL1 (achaete-scute family bHLH transcription factor 1): supportive (autosomal dominant, Orphanet)
- PHOX2B (paired like homeobox 2B): definitive (autosomal dominant, ClinGen) PMID:10360575 PMID:12640453; supportive (autosomal dominant, Orphanet)
